microRNA set: carbon dioxide transport (GO:0015670)
Species: Rattus norvegicus
Database: miEAA, GO Annotations indirect mature

microRNAs (6):
- rno-miR-100-5p
- rno-miR-223-3p
- rno-miR-30a-3p
- rno-miR-383-5p
- rno-miR-99a-5p
- rno-miR-99b-5p
